Cell type: Mesodermal embryonic stem cell, Germ
Species: Homo sapiens
Database: CellMarker 2.0
Cell Ontology: CL:0002322
Tissue: Germ
Condition: normal

Marker genes (3):
- CDH2 (cadherin 2): reported as CD325; company (PMID )
- PECAM1 (platelet and endothelial cell adhesion molecule 1): reported as CD31; company (PMID )
- CD34 (CD34 molecule): company (PMID )
